Gene class: Neuropathy
Species: Homo sapiens
Database: Human Protein Atlas

Genes (139):
DCAF8 GBE1 SCN11A POLR3B LITAF DCTN1 DNM2 RPIA CCT5 RETREG1 ATL3 CFAP276 KARS1 NEFH NUDT2 JAG1 TFG CADM3 PRX PSMC3 PDXK TECPR2 TMEM43 OTOF KIF1B
NGF HSPB3 VCP DNAJC3 ATP7A MPZ YARS1 DMXL2 BAG3 FLVCR1 NAGLU SLC5A7 APOA1 GJB1 SH3TC2 DHTKD1 HARS1 GBF1 AIFM1 FIG4 ATP1A1 TRPV4 IGHMBP2 TRIM2 DNMT1
RFC1 INF2 SORD SLC25A46 GAN MYH14 TYMP PRPS1 ABHD12 MFN2 ITPR3 COA7 IARS2 FBXO38 NEFL ACOX1 SPTBN4 DNAJB2 TWNK SIGMAR1 RAB7A COQ7 TTR AARS1 MPV17
KIF1A GARS1 SURF1 ATL1 HK1 BSCL2 KLC2 PRICKLE2 VRK1 PDK3 DYNC1H1 RTN2 COX6A1 MARS1 DGUOK NEMF LRSAM1 GDAP1 PRDM12 HSPB1 VWA1 MED25 DST NDRG1 MME
FBLN5 RRM2B MORC2 POLG CTDP1 SBF2 SPTLC2 GNB4 PMP2 SPTAN1 MTMR2 WNK1 EMILIN1 UQCRC1 SNAP29 WARS1 DIAPH3 AP1S1 CNTNAP1 PMP22 REEP1 DHX16 SLC25A19 FDXR ELP1
PLEKHG5 SLC5A6 HINT1 EGR2 HSPB8 MCM3AP MT-ATP6 LMNA FGD4 SBF1 SPTLC1 ATP11A SPG11 SLC12A6
